# Other aneurysm

Organism: Homo sapiens
Source: Enrichr library PheWeb 2019
Set type: genes mapped to variants associated with a trait
Resource: http://pheweb.sph.umich.edu/

Genes (14):
NLRC5, MTRNR2L12, TBL1XR1, ESR1, BCAS1, ERICH1, ZFP42, ARHGEF28, TMEM143, ZFAT, AKAP6, ZNF366, TMEM170B, UNC5D
